PFOCR Pathway Figure Associations 2023
Organism: Homo sapiens
Source: Harmonizome

## PMC3010754__F2
Effect of Host Genetic Variation on the Pharmacokinetics and Clinical Response of Non-nucleoside Reverse Transcriptase Inhibitors (Pathway Figure Optical Character Recognition, )
Genes: CYP2B6, CYP2D6, CYP3A4, CYP3A5

## PMC3032466__F11
Expression of cell cycle genes in wild-type (WT) and CKX-4 tubers after GA3-mediated tuber sprouting (Pathway Figure Optical Character Recognition, )
Genes: APC, CDC20, CILK1, WEE1

## PMC1856765__F7
Apoptosis of T cells and the control of inflammatory bowel disease: therapeutic implications (Pathway Figure Optical Character Recognition, )
Genes: ATF2, BAX, FADD, IL6, TNF

## PMC2932530__F9
Redox regulation of the PI3K/Akt signaling pathway (Pathway Figure Optical Character Recognition, )
Genes: BAD, PDK1, PI3, PTEN

## PMC2857169__F5
NFKB in conventional T-cell activation (Pathway Figure Optical Character Recognition, )
Genes: APC, CD4, IL21, IL5

## PMC2825553__F1
Interplay of cellular stress signals with apoptosis pathways (Pathway Figure Optical Character Recognition, )
Genes: BAX, BID, FADD, XIAP

## PMC2919655__F3
Diversity in Post-Transcriptional Control of Neutrophil Chemoattractant Cytokine Gene Expression (Pathway Figure Optical Character Recognition, )
Genes: IL17RC, IL1R1, IL1RAP, IRAK4, MYD88, TRAF6

## PMC3124345__F2
Schematic representation of the possible mechanisms leading to ovarian cysts in female patients with ORD (Pathway Figure Optical Character Recognition, )
Genes: CYP17A1, CYP19A1, CYP51A1, POR

## PMC2939633__F1
Chk1 suppressed death pathways (Pathway Figure Optical Character Recognition, )
Genes: ATM, ATR, BAX, CDC45

## PMC2843714__F4
Adaptation of Group A Streptococcus to Human Amniotic Fluid (Pathway Figure Optical Character Recognition, )
Genes: ADK, ARC, OMP, PURA, PURB

## PMC3060494__F6
RPA/9-1-1- and hMSH2-mediated ATR activation in DNA damage signaling (Pathway Figure Optical Character Recognition, )
Genes: ATR, ATRIP, MSH2, MSH6, TOPBP1

## PMC2593023__F1
Unexpected pieces to the senescence puzzle (Pathway Figure Optical Character Recognition, )
Genes: BRAF, CXCR2, EBP, IGFBP7, IL6R, JUN

## PMC2915738__F7
Metalloproteinase-dependent cross-talk between the PDGFRB and the EGFR/ERK1/2 signaling pathway (Pathway Figure Optical Character Recognition, )
Genes: ADAM17, EGFR, PDGFB, PDGFRB

## PMC3061041__F1
Negative regulation of the IMD pathway (Pathway Figure Optical Character Recognition, )
Genes: CYLD, EGFR, FADD, POLE, PVR, TAB2

## PMC3027166__F2
cis-Silencing: The Virus/Transgene and Heterochromatin siRNA Pathways.(A) Virus and sense transgene PTGS: Viruses and transgenes can give rise to primary siRNAs by direct production of dsRNA (during RNA virus replication) or aberrant transcripts (Pathway Figure Optical Character Recognition, )
Genes: AGO1, AGO4, DRD1

## PMC2782725__F2
Cell cycle and acute kidney injury (Pathway Figure Optical Character Recognition, )
Genes: BAX, BID, ENDOG

## PMC3243113__F10
MULTIPLE WAYS TO DIE: DELINEATION OF THE UNFOLDED PROTEIN RESPONSE AND APOPTOSIS INDUCED BY SURFACTANT PROTEIN C BRICHOS MUTANTS (Pathway Figure Optical Character Recognition, )
Genes: ATF4, ATF6, TRAF2, XBP1

## PMC3243479__F3
Fatty acid Beta-oxidation, TG synthesis, and phospholipid biosynthesis pathways (Pathway Figure Optical Character Recognition, )
Genes: DMD, MADD, PEMT, PSD

## PMC3142679__F1
Virus reactivation: a panoramic view in human infections (Pathway Figure Optical Character Recognition, )
Genes: ATF2, ELK1, MYC

## PMC3026473__F2
Diabetic Cardiomyopathy: Mechanisms and Therapeutic Targets (Pathway Figure Optical Character Recognition, )
Genes: BNIP3, IRS1, IRS2, PDK1

## PMC2948187__F1
Altered cellular pathways and processes in tumours (Pathway Figure Optical Character Recognition, )
Genes: CBL, EGFR, MTOR, PML, RAN

## PMC2570299__F3
Role of GalGlyNAcPVv in V (Pathway Figure Optical Character Recognition, )
Genes: ABO, GAL, GALE, GALT, NAGK

## PMC3196888__F8
A model showing the overlapping functions of MMR and FA proteins in ICL and MMR (Pathway Figure Optical Character Recognition, )
Genes: ATR, MLH1, MSH2, MSH3, PMS2

## PMC2808370__F7
Possible mechanism by which Wnt determines the specificity of signalling pathway (Pathway Figure Optical Character Recognition, )
Genes: APC, DKK1, LRP6, WNT3A

## PMC1526532__F1
Genomic Analysis of the Opi- Phenotype (Pathway Figure Optical Character Recognition, )
Genes: MME, PC, PSD2

## PMC3003620__F1
PI3K/Akt signaling pathway (Pathway Figure Optical Character Recognition, )
Genes: MTOR, RHEB, RPS6, TSC1

## PMC2949081__F1
Summary of the RAS incorporating the Ang peptide family and physiological effects mediated via ATR subtypes (Pathway Figure Optical Character Recognition, )
Genes: ACE, ACE2, ATR

## PMC2908542__F8
Sirtuin 3, a New Target of PGC-1A, Plays an Important Role in the Suppression of ROS and Mitochondrial Biogenesis (Pathway Figure Optical Character Recognition, )
Genes: GPX1, SIRT3, UCP1

## PMC1351030__F8
Krüppel-like factor 5 mediates the transforming activity of oncogenic H-Ras. (Pathway Figure Optical Character Recognition, )
Genes: EGR1, HRAS, KLF5

## PMC2684140__F7
The HIPPO (hpo)-Large tumor suppressor (Lats) pathway validated in Drosophila melanogaster and its similar pathway recently postulated in mammals (Pathway Figure Optical Character Recognition, )
Genes: LAT, LATS1, MST1

